Gene set: TTC642
Species: Homo sapiens
Database: Harmonizome dataset DepMap CRISPR Gene Dependency
Description: Atypical Teratoid/Rhabdoid Tumor cell line (Cancer Dependency Map)
Link: https://depmap.org/portal/cell_line/ACH-001212
Set type: cell line
Association: gene-cell line associations by sensitivity of cell line to gene knockdown
Measurement: relative cell proliferation

Genes (1637):
CASP2, BTD, NTSR1, CDK15, DNHD1, MYBPC1, AGXT, GSX1, VWC2, SRR, RIC8B, ERRFI1, CALY, GPR35, TDRD1, DISC1, ASIC2, APTX, LRP3, CSRP3, CPXM2, AUNIP, TMEM177, LIFR, SAMD15,
KLF14, TMEM214, ADM2, SLC9A6, GC, RSPH6A, KCTD15, TMED3, EPHX2, PPIL6, TGFB3, GPC6, ANXA11, UHMK1, IRAK1BP1, CYP2S1, PRND, UBE2E2, CABLES2, BICRA, AFAP1L1, ACTA2, SLFN13, C19orf81, PRRX1,
KLK13, COL9A3, BID, GZMM, GABBR1, ZNF79, SLC35E2B, SACK1F, PKP3, PROSER2, NHERF1, FOS, CD34, STOM, ATG16L2, MAST4, TEX15, ASCL4, PMM1, ADRA2A, FMNL2, ROM1, AGRN, NR2F1, KIF1B,
FOXS1, IL15RA, RIPK4, SLC30A5, KIAA0513, NKX6-2, TDRD3, NUP210L, NDUFV3, DMRTA1, NECTIN2, STAR, PHKA2, SCG2, CDC42EP5, TAB3, KLKB1, PENK, QPCT, SAMD8, SELENON, WDFY2, FKTN, OXTR, ZNF692,
ALDH1B1, AMBP, HOXD3, RXFP4, PLP2, NEU3, LRFN3, STRN4, DCUN1D2, PHOX2B, DYRK1B, CFAP68, PPP1R14C, POM121L2, CADM1, USP13, NLN, SLC60A2, ACOT8, ERLIN2, GPR148, IFFO1, PRSS48, MPND, ATF7IP2,
SMIM24, MSRA, KLF6, SARAF, MGME1, CBR4, SOHLH1, LHFPL1, ZZEF1, SLC9D1, CLN3, CCDC170, ADPRH, SOX1, IFFO2, OAF, SYN1, TAS2R4, CKAP4, LRP12, RASL11B, SLC23A3, TMEM59L, TMEM260, C2orf69,
CST3, QKI, PGAM5, HES2, FGR, WFIKKN1, GJB3, LGR5, UVSSA, NAA11, ARSA, B4GALNT2, CAPN15, MAT2B, TRAK2, NPS, AGTRAP, PPP2R2B, SHISAL2B, MC1R, MUC21, CDH15, SAV1, NAPB, HAVCR1,
THSD4, FOXB2, TNKS, EDIL3, UNC80, ESYT3, ITGA6, STAB2, TEX101, HEY2, PDCD2L, CADPS2, LCN2, C9orf152, GLMP, KHK, CACNA1B, CDH19, CARD6, DSTYK, ZSCAN16, HES3, MVB12A, DUOXA1, PRAM1,
VSIG2, DDX60, DNAJB13, RHBDD1, LRRC4B, TMEM144, HBQ1, CDH4, SLC35C1, ZNF18, RND2, TRMU, ZSCAN5A, FGF20, ARL6IP5, PRKX, ZNF839, MRFAP1L1, ANXA13, RAB33A, CACNB2, CTDSP1, CD37, SPRY4, SFRP5,
ATOH7, ZNF135, FAM24B, GPR88, GAD1, PAQR9, DPYSL4, TMEM200C, TCEAL8, CNIH3, GADD45A, SNAP47, PAEP, KRT82, XTBD1, CNN1, SLC22A13, CAPN1, IRAK3, MAIP1, MAPK8IP1, DMPK, SFTPB, TVP23A, KCNK1,
TCEANC2, CCKBR, FAM131C, HACE1, ADAMTS15, GTSF1, OVCA2, GPT, OR6Y1, ZNF280B, CACNA1I, ITGA8, H4C3, CRACR2B, SEC14L6, ACADVL, PCDH19, FSD2, KISS1R, GSTO1, NES, TMEM38A, RGS5, LRFN4, EXTL1,
DUOX1, STAC3, IER5L, HOXB13, ESAM, FRG1, HSD11B1L, EVPL, CLK4, GAN, NFIB, CMTM3, OGFOD2, NOCT, TCN1, OCA2, CCL3L3, DBNDD1, FA2H, SPX, EFCC1, CIMIP5, ARHGAP18, HTR3C, EEF1AKMT2,
PLOD1, TRIM13, OSBPL8, RTP3, SH2D1A, CAND2, USP15, ZNF783, RTCA, FGF10, NEGR1, OR11A1, CCDC9B, ARRDC4, CLDN11, COTL1, DENND1B, PHLPP1, SPATA25, METTL25, PLP1, ASB18, ZIK1, TMEM190, AADACL4,
P3H4, ZNF174, PTK6, FGFBP2, EFCAB9, SCARB1, C16orf89, PIK3C2A, ECEL1, SYT11, AQP1, CNKSR3, HPX, CACNG4, KCNIP2, GFRA1, CIMAP1D, CENPV, RXRG, PTPN7, RAB31, IZUMO2, LMAN2L, CRB1, CIROZ,
AK7, LCT, SDR16C5, CLEC14A, ITK, NT5C, NTSR2, PRMT2, KLLN, TUSC1, TMEM178A, ODF2, PPIC, FAM174C, ADAMTS4, CACNG1, TRIB2, CDC42EP3, PLA2G4D, AXDND1, SLITRK5, FSTL1, GAS1, SLC37A1, LRRTM2,
FKBP1B, FAH, ARL6IP6, CCR10, LRATD1, CIDEB, ZNF445, CISH, SLC25A4, RAB23, FBXL16, PHF21B, TXLNG, PIWIL1, FSD1, ZMYM3, PCK1, GABRG1, CPNE5, SPACA9, KLHL18, CDH8, FLYWCH2, ZNF398, SERINC2,
ASTN2, THBD, SH3GLB2, MOGAT1, TSC22D1, CPTP, TMEM14C, SCRT2, ARV1, OGG1, LILRB2, LSS, SLC22A7, TEF, TTC39C, CDPF1, NT5DC1, COPS9, TCEAL2, PLD3, HCN4, PTPN5, LY86, LANCL3, KIFC2,
IMPA1, TENT5A, VPS26B, HPS3, HAND2, LARP1B, TK2, RHBDL1, PHPT1, MEGF8, TMCO4, PLCB2, LYRM1, TRIM38, H1-1, FCRL5, HOXA10, PXYLP1, PCDHB2, FBXL17, APOC1, RBP4, OR2V2, PCMT1, ZNF580,
VAX1, TCF15, DCST1, FAM43A, ABCC10, LTB4R2, CARNS1, RTKN2, KCNG2, ATF6B, H2AZ2, GLYCTK, LRIG1, RASL10A, WDPCP, TRIM39, CAT, UBQLNL, CNTF, GPR84, TSTD1, KBTBD7, TERT, SLC19A1, CHGB,
EPHX4, ENOX1, OR2J2, DMRTB1, ADAM19, HEPACAM, ARRDC5, CASKIN1, C1orf105, GRID1, GALNT13, HSPB9, MYOF, PTGES2, WDR76, HORMAD1, METRN, DEDD2, NOD2, MBNL2, IRAK4, PON1, DEFA6, LRRC14B, STX10,
SCIMP, C1QTNF1, TMEM44, TLX3, NOS1AP, C22orf39, KLHL17, HEBP2, S100A13, GPC1, ASB14, SLC25A22, RPRML, C18orf32, CATSPER4, PPARD, FBN3, KRTAP4-6, FAM185A, TULP1, ZKSCAN4, SOWAHB, EMID1, LRRC56, GPR15,
HACD1, SERPINE2, PCDHAC1, TXLNA, CTSA, CD160, STARD9, IGFBP4, TP53AIP1, FAM161A, TSPYL2, DNPEP, OGFOD3, PINK1, ADAMTS8, NCAM2, UTF1, CYBRD1, HECW1, ERICH4, STRN3, SLC4A9, FLRT2, RNF122, TMEM237,
RASD2, ISLR, FBH1, TMEM204, REM1, GMFG, NUDT22, DUSP3, MACROD2, CTSK, FIGN, WDR38, AGT, H3C10, FLT3LG, SAPCD2, OPN4, S100A1, KIF1C, MAGED2, REX1BD, TSHZ3, CNTNAP4, SDC3, GPX7,
PDE6B, F13B, TCF23, PCDHGB2, WBP2NL, GJD4, SSMEM1, HDAC7, PODXL2, CPEB4, TMEM163, SLC22A23, ZNF214, PRMT2IP, TTC7B, RHOD, UCHL3, EHHADH, NAALADL1, MDFIC, CERCAM, YWHAG, TMEFF2, CEP170B, TOR1AIP2,
SIKE1, NUCKS1, PILRB, PHLDA1, SPHK2, BACE1, CD68, CCL21, HLA-DPA1, SMIM29, ECI2, ZNF529, BHMT, PNKD, ENDOV, OR4D2, ABCA8, TRIM14, STK25, OGFOD1, TACC1, SLC27A3, RNF141, NDRG2, PDXP,
KIAA1549, OR2G6, RNF125, HPSE, JUND, TMEM39B, SLC45A1, USP25, ZNF569, ADNP, OR1N1, SUSD2, LORICRIN, ORMDL3, VCPKMT, INA, ZBTB34, RTN4RL2, DENND5A, PCCB, FCHO1, MYPOP, OR1E1, ARHGAP8, FZD8,
TNNC1, ST14, IDH3B, SORBS1, GNL1, CLIP4, HPSE2, PYHIN1, ZC2HC1C, CCDC185, VCAM1, TRMT2A, ZNF317, OGFR, USP38, RNF175, FMO2, PRRC2C, CHST2, ATN1, SLCO1B1, CD163, OAS2, SH2D5, PARD6G,
THEMIS2, FANCE, CIBAR2, SMCO4, C8orf74, ACTA1, UNC119B, SLC4A1AP, PTPRG, CPE, MYOD1, CFAP184, ASB6, R3HDML, SBF1, TAGLN3, FBXO40, SPMIP6, PIN4, SLC36A3, ADPRM, RNF223, L3HYPDH, CCDC171, VPS37C,
DDIT4L, SPPL2C, IFIH1, RNF128, ZNF784, SMO, IL34, BCORL1, GLOD4, RASA3, CLCA4, GRID2, BHLHE41, CCDC125, RNF185, SLC35G3, SLC6A12, HDDC2, CST4, FAF1, MARVELD3, GMPR2, PRSS23, HMMR, POFUT4,
LBHD1, TRAK1, CHRNA3, PCDHGA11, GATA1, LY6K, KCNC4, LUM, POFUT3, CATSPER1, ABCC1, MARCHF7, STPG3, MTSS2, HNRNPLL, VSX2, NUDT8, OLIG2, SPR, CALML6, OR52L1, PTN, MATN1, SH3BP5L, TTC21B,
C6orf58, SPATA21, GGACT, RNF144B, PIH1D1, HSPA6, FOXQ1, DEFB135, MACROH2A2, TKFC, CREBL2, TGFB1I1, ABCB6, INPP4B, KRT27, ZNF140, SLC16A9, RRP8, MYO1F, PTGER4, EMX1, SRSF5, GALNT2, BSND, LRRC45,
OR10Q1, HOXD9, CFTR, MAGEA10, SLC35A5, EID1, STMN3, GRIP1, COMMD5, XKR7, DKK1, SNX18, FGD6, VSTM1, CST8, DUOX2, SURF2, C8orf82, SCNN1D, TASOR2, SUMF2, SOX30, TYW5, HDLBP, ZNF624,
PGAP6, RHOU, KLHL25, PLA2G2F, CHRNA5, TRABD2B, ERICH3, DRC4, WFDC10A, STRIP2, CYP27B1, BRK1, ARHGEF37, USP50, EPHA4, COMMD6, PSPC1, FAM162A, FOXR2, FOXJ3, HMOX1, ZFHX3, SNX33, BMPR2, CCN5,
SYNGAP1, GIMAP7, ALDH5A1, NEDD4, HBEGF, GSTO2, H2AP, HAO1, SYNE4, ACBD6, SUN2, SH2D2A, COQ8A, HACL1, IRGQ, SZT2, PIK3IP1, UNC13B, ASB17, HOXC6, SLC16A13, DMXL2, MS4A12, NR0B2, FAM124A,
VPS37B, SPEG, MYH14, HNMT, FAM81A, CD1B, GNAZ, CA11, CATSPERD, WDSUB1, RBP1, ANO5, NPY2R, MCUR1, TFCP2L1, MAP1LC3C, DHRS7C, RPS6KA5, FANCA, SPACA3, MYL6B, TMEM86A, ZNF227, COL3A1, ASCL5,
ECE1, BOK, F7, ARPC5, ACP4, KLRG2, TSPAN12, C16orf95, P2RX5, SRPK2, SLC25A34, ZNF211, ATP5MC3, HILPDA, NAA40, C1orf198, CLPSL1, OLFML1, PKDREJ, PARP12, LIPG, M1AP, EZH1, CCL11, STK39,
LILRA2, SMPD1, AKAP10, USP35, TRPM2, PRMT6, TP53I11, NF1, MAG, CYB561D1, UBE3D, DEPDC4, SV2C, ADRA1A, ANKRD16, TBX6, LRCH3, FREM1, ESRRA, DGAT1, CHML, ARMC6, ZC3HC1, NSUN6, CATSPERQ,
PPL, KIAA1191, TMEM154, CD164, JOSD1, SCAND1, RIOX2, RABEPK, MEAK7, EGFL6, QRICH1, OR5H14, HAP1, SMARCA1, SPNS1, SLC25A29, CHRNG, OR2AG1, CCNL2, YJEFN3, BCL9L, ATXN2, CENPF, FBXO36, WWC1,
RCVRN, GASK1A, VPREB1, DNAH2, SHROOM2, TPM4, DAZAP1, SNTG1, PPP1R3E, SUMO3, C1orf56, RBP5, TCERG1L, KCNS2, SIRT2, TGFBR3L, IRS1, FGF8, UBE2O, SPATA13, SLC14A1, CDYL, EIF4EBP1, KRT80, ZNF84,
CHM, WDR54, RNF126, LSM1, GSTK1, PARP10, S1PR5, FOXO3B, RELT, TACSTD2, TRAP1, C3orf22, NAPRT, KLHL29, SYDE2, LARP6, AGTPBP1, PPP1R15A, FANCF, AP1M2, MYBPC2, TMOD4, POPDC3, KRT32, ACACB,
UBQLN1, DMTN, PREX2, MEMO1, TDRD12, THAP8, HELZ, NUTM2F, ECI1, GSTT2B, EPM2AIP1, GOLM2, AGMO, MOK, PBX2, KRT24, PRDX5, RPS6KA4, RAB27B, MAP3K21, B3GNT6, HLA-DOB, DIP2C, KIR3DL3, MOGAT2,
RAD54L2, FBXO4, HCRT, HMGXB3, ZNF549, ESX1, DEK, STK32C, FOXL2, INSM2, KRTAP12-3, EGFLAM, UBE2A, COMMD8, IFT22, SEPTIN8, ACHE, SMYD4, IGDCC4, SERINC5, DHRS9, PPFIA3, ASPH, TEK, CYTH3,
SNN, CASQ1, SLCO6A1, SYNGR1, PKD2L1, ACOT7, SCN1B, NDP, N4BP2L1, HERC5, CEBPG, MAL, ANKRD33, DACH1, OR2G2, ZNF836, FBXO31, OR4C12, CFHR5, ZNF496, ZC3H14, ARID5A, MXD4, CDHR1, SLC17A2,
NOL4, METTL2A, PHKG1, PRXL2A, UNC45A, TMED8, GID4, TIPE1, SLC22A5, TAGLN, ALK, TMEM52B, MORF4L2, SNURF, DYNLT1, MARCHF9, EMILIN2, ELOA, TRIM25, SNX22, HAGH, SLC40A1, DCAF8L2, SEC23A, DUSP12,
PRMT9, CEP164, WDR44, OGA, COLGALT1, ETV6, TRIM9, ZFP3, NOXA1, SGPP1, GSTA2, GLRA1, SCARB2, PPM1G, SH3RF2, IGFBP7, ADGRD1, ABCA13, NSMF, FAM229A, CD33, SMPD2, PIGB, HRH1, ARL4C,
ZNF708, TGFB1, GPATCH11, TBC1D22A, SMC1B, BLVRA, CDKL3, GPR156, ADRA1B, HECTD3, APEH, RMND5B, TRIM21, MCOLN2, C19orf73, CHPF2, GPR137, DIO3, DUSP8, NAGLU, C5orf47, UCP2, PWWP2B, PELI3, CA7,
CCDC28B, FHIP1A, LSP1, DYNLT3, TXNDC5, BLOC1S3, GTF3C6, SPA17, PI4K2B, ANGPTL7, RASGRP1, HLA-F, PCDHGC4, FNIP2, HTR1F, KCNV1, BPIFB2, GPSM3, DAXX, PRKCQ, IGFBP3, SYT5, PPP1R13B, ANKRD62, NECAB3,
NRK, EPCAM, ZSCAN31, RAPSN, RHOT1, CSKMT, SP7, SLC66A3, CASP9, KPNA5, TPTE2, DNPH1, SLC25A41, NFKBIB, MBNL1, LGALS3, TMEM140, DPY19L3, DCP1B, CENPX, TATDN2, CCNP, TNP1, DCAF12L2, DDI2,
CNR2, ZNF688, WDR83OS, IGLON5, MLLT6, CELF2, AOAH, SLC49A3, KCNMA1, ZBTB48, FOXD2, CCDC159, DECR2, GATD3, FGF1, PLEKHN1, DDB2, DSG2, ERCC6L2, OR9A4, PCMTD1, CHURC1, SELENOH, GLI1, HSPG2,
SHISA7, RDH10, SREK1IP1, MORN5, TUT4, STKLD1, NMRAL1, SLC44A1, ADAMTS1, SMAD1, MYH3, PGPEP1, IRX5, CIRBP, GASK1B, PLIN2, GREM1, ZDHHC22, GPR162, CIMIP2A, ANKRD30A, TCF21, PYGL, DCSTAMP, CLCN6,
ABCG5, CEP131, TSBP1, GPR45, GPR32, GARRE1, DAGLB, SIGLEC5, TBR1, DENND2A, PDLIM1, GPR68, CYP2B6, TOPAZ1, TFPI2, HOXD10, OLFML2B, LAPTM4A, ARHGEF38, RHPN1, RALGPS1, PLEKHG7, PTCRA, KCTD17, DSCAML1,
SCNN1B, CHRND, BICRAL, FTCD, CRX, LPAR5, UBL3, NDUFA12, BMP8B, RHBDF2, ANKRD52, PPM1D, CSRP1, CLRN2, DOK6, CLN5, SLCO1C1, COL13A1, WDFY1, LUZP1, CFAP90, SNX9, MYBPHL, PAGR1, KRTAP19-3,
BFSP2, PITPNM3, GDNF, AANAT, ZSWIM3, UBAP1L, OR2T35, UBAP2L, GHDC, GNRHR, OR2S2, PHLDA2, P2RX4, SGCA, CDKN2B, TMEM263, DHRS11, BEAN1, SERINC1, BCL2L12, SERPINA3, PRRC2B, VAT1, SRD5A3, CXXC5,
CNGA2, GRAP2, PARVB, HDIP1, HASPIN, TMEM165, USP17L13, ELAPOR1, MYOM1, SLC19A2, C12orf71, ENO3, SPATA31E1, XYLT2, RHBDF1, RSAD1, HPGD, KCTD3, PHLDB3, YY2, BCAP31, MRGPRG, FYTTD1, DUSP22, APEX1,
AQP2, OPN3, ZDBF2, FTMT, EEF1AKMT4, ANKRD65, SHH, CALML5, ARHGEF16, LRRC30, MGAT3, UBXN6, HSD11B2, ATP6V1G2, ANKRD29, ZGRF1, AZI2, KLK7, B3GNT9, SIGLEC10, SNCA, H1-2, ADAMTS2, FBXW7, SS18L1,
ANKRD27, GALE, ZBTB26, ODAPH, SWSAP1, TMEM74B, WNT7A, AGO4, CCNJL, SGSH, OPRM1, MTFR1L, FBRSL1, SLC48A1, CPNE2, AJM1, ZNF622, EMD, LYST, RPL41, DLK1, SH3PXD2B, KCNAB3, NLRP5, OR10G3,
FAM111B, TMEM141, ACKR3, USP51, LCN10, LRRC55, METTL23, RGMB, RSPH14, MYOC, NUPR1, KLHDC8A, GFPT2, MFSD1, LDB3, DAP, PLPP4, TRPV2, LAMA2, PTPN21, TAS2R5, WIPI1, CNIH4, SMIM7, SLC4A5,
PPP1R27, VIT, CYS1, IWS1, FAAP20, EOGT, GBP4, TMEM39A, ZFP36L2, TRIM24, FCGR3B, RPS6KA1, CSTF2T, GRIN2A, BTBD1, DDN, ENTPD3, DHRS1, GOLGA8M, TRAM2, NOVA2, STATH, CRACDL, TNFAIP6, MGAT2,
CDC34, ADGRL3, CA5B, NHERF4, BIRC2, ZNF845, GRM1, MARCKSL1, UTS2, EPHA5, KLRG1, ALKBH1, SMTN, RASSF9, ZNF585B, HOMER1, PDE3B, EPS8L2, NUDT14, RTKN, POLE3, TAX1BP3, ASB1, CTIF, KDM5A,
VLDLR, TUBG2, SUCLG1, INTU, HDGFL3, CNNM3, SNX17, BSPRY, ZSCAN30, ASB13, NAT8, MANF, PIMREG, PLEKHM1, ADCY1, AMMECR1L, ARHGAP15, PCP4L1, AKAP19, PCDHGA3, SPZ1, PCIF1, NR2C2, UGT8, TMEM69,
SATL1, ISOC2, GALNT10, TMF1, DPY19L2, ETHE1, GPC2, SDC2, TMEM210, LOXL2, ME2, DNAAF9, ZNF596, PDS5A, FOXH1, IFNA16, SLC30A2, WBP2, EPDR1, PRR5L, PJVK, TRIP12, CHCHD6, RNASE11, HSBP1,
BNIP5, THUMPD2, PARK7, PDCD4, SFXN4, MIGA1, PLPP3, DPF3, KNCN, MSANTD3, BCKDHB, SPINK1, ZBTB37, ANKRD10, ARSH, FHIP1B, IGSF10, SPINDOC, CA5A, EIF4H, SLC1A2, NFE2L3, KLF16, TRIM49D1, COL8A2,
CD5, EFNA2, KRT4, EIF3L, TMEM31, ENPP7, SLC14A2, NPTN, MKNK1, NUFIP2, SLC25A10, USP6NL, TRIM69, FBLIM1, SLC19A3, RGCC, RAP2C, SAMD14, CDCA3, PPP2R2C, MAPKBP1, PLIN3, PCDHGA8, NAGK, IRF3,
KCNJ3, PDIA6, DRC10, KCNK15, NME2, IL4I1, TMEM115, DOK7, FAM163A, GPR183, METTL21A, EDAR, GUCD1, RASSF5, ZBTB47, RNF151, IL17RE, MYDGF, MAGEB1, CACHD1, ABCB8, RFPL4B, GRTP1, FSCN2, HOMEZ,
ARPC5L, RNF130, OR4M1, TRIM22, SMAD4, STRIP1, BNC2, ARMC10, AGA, AMT, CLHC1, ZNF804B, BICD1, C14orf119, ENTR1, SLC2A4RG, NANOS1, SAMD13, ZNF358, IL1RAPL2, PCLAF, FASTKD5, MANBAL, TMPRSS11A, TEDC2,
ADGRF4, DNAI2, PPT1, VIPR1, BABAM2, CHN2, BRD3, OPRPN, PRDM13, FAM135A, CIRSR, SRL
